GO0072205 metanephric collecting duct development
Homo sapiens, miEAA, miRWalk GO mature

microRNAs (5):
hsa-miR-423-5p, hsa-miR-324-5p, hsa-miR-335-5p, hsa-miR-615-3p, hsa-miR-484
